# synaptonemal complex (GO:0000795)

Organism: Saccharomyces cerevisiae
Source: YeastEnrichr library GO Cellular Component 2018
Set type: genes annotated to a Gene Ontology cellular component

Genes (11):
- MSH5 (MutS family protein MSH5)
- ZIP2 (Zip2p)
- ZIP1 (Zip1p)
- ECM11 (Ecm11p)
- MSH4 (MutS family protein MSH4)
- TOP2 (DNA topoisomerase 2)
- GMC2 (Gmc2p)
- CST9 (SUMO ligase CST9)
- RED1 (Red1p)
- MLH1 (mismatch repair ATPase MLH1)
- HOP1 (Hop1p)
